# amine metabolic process

Organism: Homo sapiens
Source: Harmonizome dataset GO Biological Process Annotations 2015
Set type: biological process

The chemical reactions and pathways involving any organic compound that is weakly basic in character and contains an amino or a substituted amino group, as carried out by individual cells. Amines are called primary, secondary, or tertiary according to whether one, two, or three carbon atoms are attached to the nitrogen atom. (Gene Ontology, GO_0009308)

Genes (133):
AADAT, AANAT, ABHD3, ACHE, ACMSD, ADI1, AFMID, AGMAT, ALDH7A1, AMD1, AOC1, AOC2, AOC3, APIP, APOA1, APOA2, APOA5, ASMT, ATP7A, AZIN1, AZIN2, BCHE, CDS1, CEPT1, CETP,
CHAT, CHDH, CHKA, CHKB, CHPT1, CLN3, CYP1A1, DBI, DDC, DHPS, DMGDH, ENOPH1, ENPP2, ENPP6, ENPP7, FABP5, GCDH, GOT1, GPAT4, GPLD1, HAAO, HDC, IDO1, IDO2, INMT,
KMO, KYAT1, KYAT3, KYNU, LCAT, LIPC, LPCAT1, LPCAT2, LPCAT3, LPCAT4, LPIN1, LPIN2, LPIN3, MAOA, MBOAT1, MBOAT2, MECP2, MRI1, MTAP, OAZ1, OAZ2, OAZ3, ODC1, PAFAH1B1, PAOX,
PCYT1A, PCYT1B, PEMT, PHOSPHO1, PLA2G10, PLA2G12A, PLA2G15, PLA2G1B, PLA2G2A, PLA2G2D, PLA2G2E, PLA2G2F, PLA2G3, PLA2G4A, PLA2G4C, PLA2G4D, PLA2G4E, PLA2G4F, PLA2G5, PLA2G6, PLAAT3, PLB1, PLBD1, PNPLA6, PNPLA8,
PON1, PRG3, SAMD8, SAT1, SAT2, SGMS1, SGMS2, SLC27A1, SLC44A1, SLC44A2, SLC44A3, SLC44A4, SLC44A5, SMOX, SMPD1, SMPD2, SMPD3, SMPD4, SMPDL3A, SMPDL3B, SMS, SPTLC1, SPTLC2, SRM, SULT1A1,
SULT1A2, SULT1B1, SULT1C2, TDO2, TPH1, TPH2, TRH, VCAM1

Link: http://amigo.geneontology.org/amigo/term/GO:0009308
